GO term: flavonol synthase activity
Species: Arabidopsis thaliana
Database: Gene Ontology annotations
Description: Catalysis of the reaction: a dihydroflavonol + 2-oxoglurate + O2 = a flavonol + succinate + CO2 + H2O.
Identifier: GO:0045431
Parent terms: is a oxidoreductase activity, acting on paired donors, with incorporation or reduction of molecular oxygen, with 2-oxoglutarate as one donor, and the other dehydrogenated
Aspect: molecular function
Evidence codes: IBA biological aspect of ancestor; IDA direct assay; IEA electronic annotation; ISS sequence or structural similarity

Genes annotated directly (6):
- FLS5 (flavonol synthase 5): enables, IEA; IBA; ISS PMID:9112784
- FLS6 (flavonol synthase 6): enables, IEA; IBA
- FLS4 (flavonol synthase 4): enables, IEA; IBA
- FLS1 (flavonol synthase 1): enables, IDA PMID:12126705; IEA; IBA
- FLS2: enables, IBA; ISS PMID:9112784
- FLS3 (flavonol synthase 3): enables, IDA PMID:19433090; IEA; IBA; ISS PMID:9112784
